Organism: Saccharomyces cerevisiae S288C
Source: Saccharomyces Genome Database phenotype annotations

Genes whose perturbation gives this phenotype (36):
- AAT2 (aspartate transaminase AAT2): null, homozygous diploid, competitive growth, growth for 5 generations PMID:16121259
- ASC1 (40S ribosomal protein RACK1 ASC1): null, homozygous diploid, competitive growth, growth for 5 generations PMID:16121259
- CHO2 (phosphatidylethanolamine N-methyltransferase): null, homozygous diploid, competitive growth, growth for 5 generations PMID:16121259
- CSM2 (Csm2p): null, homozygous diploid, competitive growth, growth for 5 generations PMID:16121259
- ELG1 (Elg1p): null, homozygous diploid, competitive growth, growth for 5 generations PMID:16121259
- ERG24 (delta(14)-sterol reductase): null, homozygous diploid, competitive growth, growth for 5 generations PMID:16121259
- GSH2 (glutathione synthase): null, homozygous diploid, competitive growth, growth for 5 generations PMID:16121259
- INO2 (Ino2p): null, homozygous diploid, competitive growth, growth for 5 generations PMID:16121259
- INO4 (Ino4p): null, homozygous diploid, competitive growth, growth for 5 generations PMID:16121259
- MMS1 (Mms1p): null, homozygous diploid, competitive growth, growth for 5 generations PMID:16121259
- MMS4 (Mms4p): null, homozygous diploid, competitive growth, growth for 5 generations PMID:16121259
- MPH1 (3'-5' DNA helicase): null, homozygous diploid, competitive growth, growth for 5 generations PMID:16121259
- MUS81 (Mus81p): null, homozygous diploid, competitive growth, growth for 5 generations PMID:16121259
- PMP3 (Pmp3p): null, homozygous diploid, competitive growth, growth for 5 generations PMID:16121259
- PPH3 (phosphoprotein phosphatase PP4 catalytic subunit PPH3): null, homozygous diploid, competitive growth, growth for 5 generations PMID:16121259
- PSY3 (Psy3p): null, homozygous diploid, competitive growth, growth for 5 generations PMID:16121259
- RAD18 (E3 ubiquitin-protein ligase RAD18): null, homozygous diploid, competitive growth, growth for 5 generations PMID:16121259
- RAD27 (multifunctional nuclease RAD27): null, homozygous diploid, competitive growth, growth for 5 generations PMID:16121259
- RAD5 (DNA helicase RAD5): null, homozygous diploid, competitive growth, growth for 5 generations PMID:16121259
- RAD50 (MRX complex DNA-binding subunit): null, homozygous diploid, competitive growth, growth for 5 generations PMID:16121259
- RAD51 (recombinase RAD51): null, homozygous diploid, competitive growth, growth for 5 generations PMID:16121259
- RAD54 (DNA-dependent ATPase RAD54): null, homozygous diploid, competitive growth, growth for 5 generations PMID:16121259
- RAD55 (putative DNA-dependent ATPase RAD55): null, homozygous diploid, competitive growth, growth for 5 generations PMID:16121259
- RAD57 (putative DNA-dependent ATPase RAD57): null, homozygous diploid, competitive growth, growth for 5 generations PMID:16121259
- RAD59 (Rad59p): null, homozygous diploid, competitive growth, growth for 5 generations PMID:16121259
- RTT101 (cullin RTT101): null, homozygous diploid, competitive growth, growth for 5 generations PMID:16121259
- SAE2 (ssDNA endodeoxyribonuclease SAE2): null, homozygous diploid, competitive growth, growth for 5 generations PMID:16121259
- SCP160 (Scp160p): null, homozygous diploid, competitive growth, growth for 5 generations PMID:16121259
- SHU2 (Shu2p): null, homozygous diploid, competitive growth, growth for 5 generations PMID:16121259
- SRS2 (DNA helicase SRS2): null, homozygous diploid, competitive growth, growth for 5 generations PMID:16121259
- SWF1 (palmitoyltransferase SWF1): null, homozygous diploid, competitive growth, growth for 5 generations PMID:16121259
- TRK1 (Trk1p): null, homozygous diploid, competitive growth, growth for 5 generations PMID:16121259
- VPS1 (dynamin-like GTPase VPS1): null, homozygous diploid, competitive growth, growth for 5 generations PMID:16121259
- VPS61 (Dubious open reading frame; unlikely to encode a functional protein, based on available experimental and comparative sequence data; not conserved in closely related Saccharomyces species; 4% of ORF overlaps the verified gene RGP1; deletion causes a vacuolar protein sorting defect): null, homozygous diploid, competitive growth, growth for 5 generations PMID:16121259
- YBR099C: null, homozygous diploid, competitive growth, growth for 5 generations PMID:16121259
- YOR008C-A (uncharacterized protein): null, homozygous diploid, competitive growth, growth for 5 generations PMID:16121259

Phenotype: resistance to chemicals: decreased (2-dimethylaminoethyl chloride)
Parent terms: is a resistance to chemicals: decreased
